# A375SKINCJ1

Organism: Homo sapiens
Source: Harmonizome dataset DepMap CRISPR Gene Dependency
Set type: cell line
Association: gene-cell line associations by sensitivity of cell line to gene knockdown
Measurement: relative cell proliferation

Melanoma cell line (Cancer Dependency Map)

Genes (394):
PIGX, PEX5L, PUS7, ITPA, GRK7, GNG13, SPEN, STAU1, ETV5, FAM229B, PABPN1L, WWOX, VAMP1, ATP4B, PEA15, TUBA3E, ARHGEF1, NAGPA, CCDC74A, ENAH, AMBP, PPP6R2, KHDC1, LILRB3, FUS,
TMEM80, ETS1, XPO4, FOXD4L5, RAB3GAP1, JHY, LYSET, PRPH, NKTR, MAPRE3, CLIC2, EXO1, GNB3, PYGO2, ANKRD40, BCAR3, PERP, OR1A1, NXPH1, RAB26, MAP1S, CYS1, SEPHS1, P2RY11, KAZN,
DUSP4, RUNDC3A, MAP2K1, PLTP, SIAH2, UNC13C, INA, LGALS12, DDRGK1, PINX1, ANKRD30A, FRG1, PRRT3, TBC1D20, ZNF384, DUS4L, SOAT1, DNAJC2, CAMTA1, IWS1, C19orf73, TMEM119, CAVIN2, DNAJC24, ZWILCH,
LAX1, IFT140, ATF5, BCL2L14, TAF3, SURF4, COG5, CTTNBP2NL, SPG21, HCRTR2, CHD1, ZMYND15, CMTR2, TARBP2, PRPS1L1, IFNA21, RNF130, UMODL1, TRAPPC6A, STRN4, CRH, VWA1, PSME1, RAB18, PTGER3,
MGAT5, BRAF, CKAP4, MAP1LC3B2, RAB3GAP2, DRAM1, H1-6, ZYX, PTPN5, SSX3, SLC17A6, OTUD1, OR7G1, UBQLN3, ARHGAP33, TTC14, UQCC1, SOX10, IQCF1, TMEM223, MORF4L1, TSSK1B, ATXN1, HSD17B13, KRT76,
XRCC4, LHB, DMAC2, OR10H1, LIN37, CEP152, CALML4, DMRTA1, WDR83OS, GPR84, CNBP, SIGLEC8, CDH2, POF1B, RHBDF2, MDC1, METTL23, AAAS, TAF4, CCDC66, COX6A2, IER5, TDP2, ZCCHC7, GSDMA,
RPRML, SETD1B, MAGEA4, RIPPLY3, GNA13, SLC25A1, SMAD4, SSR3, IYD, MDM4, ADAM33, TUBB4A, MICALL1, FLNB, SELENOT, RBBP7, ITPK1, PAWR, CADM4, C11orf91, HMX1, GPR3, DEPP1, SDHAF1, POGK,
RAPH1, KHSRP, WDR59, RBM6, ZNF354B, PPM1G, SNX21, OR8K5, ATRX, SLC19A3, MATR3, ZNF575, UBE3D, TMSB4X, RAPGEF1, ZNF543, GLYAT, NEO1, RLIM, TRMT1L, KRT24, KLF8, MRPL22, CCNT1, EMC6,
NIPAL4, SLC4A1AP, ERV3-1, SETD5, ODC1, FURIN, ATMIN, ZNF367, TEAD4, IMPACT, KLHL10, ZHX2, NHSL1, NEK10, THAP12, HSP90AB1, RAB12, PPP4R3A, SNAP47, MEX3B, G6PD, CIBAR2, TLCD1, PRAMEF2, EPHX1,
MRFAP1, MLXIPL, MTERF3, SNX24, RBM15B, ABHD11, PHF14, CAMK1G, UQCC3, ELF2, ITLN1, ACAD9, CIRSR, GIMAP6, SGMS1, MECR, PANK1, RNASEH2C, TCF25, CAMK2B, BSCL2, TSC2, ZNF736, CCDC78, BEND3,
ZNF236, AP5B1, CHRM2, PCLAF, PLPPR3, LCE2D, RASA4, CCDC159, E2F4, IFT25, MRPL44, MTERF4, PLPPR2, LRRC43, ATXN7L3, ANKLE1, ZFX, DIDO1, TMEM106A, OR2D2, C5AR2, TMEM186, MLF2, ATXN2L, NDUFA5,
OR2L5, EXOC7, SLC6A2, UBE4B, GTPBP8, MRPL30, ISOC1, PCDHAC1, NHEJ1, GADD45GIP1, TMCO6, FOXRED1, CEBPG, PMM2, ZNF141, C3orf38, CTBP2, CDC37L1, DOT1L, MGAT5B, ESCO2, PTPRN2, SPRYD3, HSPA14, MTRFR,
DCAF4, GMEB2, SLC16A1, PBX2, FRG2C, CCR1, FAM167A, DCPS, CERS2, ELAVL1, RSRP1, NDUFAF6, SLC35D4, SRM, POLG, RAB40AL, LONRF2, SAFB2, PPM1D, H4C5, TEAD1, KCNMB1, FLOT2, ODAD3, ODF1,
TFB1M, MCAT, POLDIP3, OR7G2, PDCD6, KRTAP9-9, MATK, EDRF1, OR2M5, TRIM28, HOXB8, VSIG10L, CYP26C1, B3GAT3, CRACDL, NUP35, LCE3E, TTC16, TFF3, NOA1, PIAS1, LOC391003, EPHA1, UGP2, CR1L,
STT3A, TRUB2, ZNF687, CLCC1, UTS2R, USP1, APBA3, ARFGEF3, ACSL3, OR5L2, KAT7, ANKRD34A, ZNF98, TRPM6, FAM89A, USP17L10, TRIT1, SDHA, EPC2, ZNF382, CIP2A, RPUSD3, MGAT1, KRT77, C11orf68,
FBXO36, S100A9, FZD8, RGL3, OXTR, FXYD1, BAG4, DGKG, LIF, MTAP, TRMT61A, MCTS1, SLC2A3, MRPL19, ADRA2B, HEMK2, GET4, KNTC1, CSTPP1

Link: https://depmap.org/portal/cell_line/ACH-002001
